Organism: Bos taurus
Source: Gene Ontology annotations
Aspect: biological process
Evidence codes: IEA electronic annotation

Genes annotated directly (1):
- LRRK2 (leucine rich repeat kinase 2): involved in, IEA

Further genes annotated to more specific terms (1):
- BORCS5 (BLOC-1 related complex subunit 5)

GO term: regulation of synaptic vesicle transport
Any process that modulates the frequency, rate or extent of synaptic vesicle transport.
Identifier: GO:1902803
Parent terms: is a regulation of cellular process; is a regulation of transport
Regulates: regulates synaptic vesicle transport
Child terms with annotated genes: positive regulation of synaptic vesicle transport (1); regulation of anterograde synaptic vesicle transport (1)
